GO term: GTPase regulator activity
Species: Nakaseomyces glabratus CBS 138
Database: Gene Ontology annotations
Description: Binds to and modulates the activity of a GTPase.
Identifier: GO:0030695
Parent terms: is a nucleoside-triphosphatase regulator activity
Child terms with annotated genes: guanyl-nucleotide exchange factor activity (11); GDP-dissociation inhibitor activity (2); GTPase activator activity (4)
Aspect: molecular function
Evidence codes: IEA electronic annotation

Genes annotated directly (2):
- CAGL0L06754g: enables, IEA
- PHM4: enables, IEA

Further genes annotated to more specific terms (17):
- BEM2 (GTPase-activating protein BEM2)
- BUD5 (Ras family guanine nucleotide exchange factor BUD5)
- CAGL0B04851g
- CAGL0C01221g
- CAGL0C04301g
- CAGL0C05599g
- CAGL0D02200g
- CAGL0D06512g
- CAGL0E03608g
- CAGL0G06226g
- CAGL0G09669g
- CAGL0J03564g
- CAGL0J04642g
- CAGL0J07260g
- CAGL0M02079g
- GDI1 (Gdi1p)
- PFY1 (profilin)
